PMC7072214 F4
Homo sapiens, Enrichr library PFOCR Pathways 2023

Study: PMC7072214
Set type: genes read from a pathway figure of a published paper
Resource: https://pfocr.wikipathways.org/

Genes (14):
- RAB1A (RAB1A, member RAS oncogene family)
- RAB21 (RAB21, member RAS oncogene family)
- RAB23 (RAB23, member RAS oncogene family)
- RAB35 (RAB35, member RAS oncogene family)
- RAB14 (RAB14, member RAS oncogene family)
- RAB2B (RAB2B, member RAS oncogene family)
- RAB18 (RAB18, member RAS oncogene family)
- RAB25 (RAB25, member RAS oncogene family)
- BAX (BCL2 associated X, apoptosis regulator)
- BCL2 (BCL2 apoptosis regulator)
- RAB10 (RAB10, member RAS oncogene family)
- FADD (Fas associated via death domain)
- RAB12 (RAB12, member RAS oncogene family)
- RAB31 (RAB31, member RAS oncogene family)
